catalase
Homo sapiens, Harmonizome dataset GeneRIF Biological Term Annotations

Set type: biological term
Association: gene-biological term associations from literature-supported statements describing functions of genes
Measurement: association by literature curation

Genes (53):
ABL1 ABL2 AGT APP BCL2 BCL2L1 CASP3 CAT COMT COQ10A CSF1 CTSK CTSL CTSS CXCL8 CYBA CYP1B1 EGF FOXO3 GPX1 GRB2 GSR HGF HLA-DRA HSPB1
ICAM1 IGF1 IL6 MIR146A MIR30B MMP3 MPO MSRA MSRB2 MTOR MYOCD NOX4 PEX14 PEX5 PGR PIK3CA PON1 PPARG PTEN PTGS2 RIPK1 SIRT1 SOD1 SOD2 TGFB1
TNF TP53 VCP
